Organism: Homo sapiens
Source: miEAA, MNDR precursor

microRNAs (1):
hsa-mir-18a

microRNA set: Arteriovenous malformation
